Organism: Escherichia coli K-12
Source: Gene Ontology annotations
Aspect: biological process
Evidence codes: IDA direct assay

Genes annotated directly (1):
- citX (apo-citrate lyase phosphoribosyl-dephospho-CoA transferase): acts upstream of or within, IDA PMID:10924139

GO term: protein-phosphoribosyl dephospho-coenzyme A linkage
The linkage of phosphoribosyl dephospho-coenzyme A to protein via peptidyl-serine, to form O-(phosphoribosyl dephospho-coenzyme A)-L-serine; it is uncertain whether the phosphoribosyl glycosidic attachment to the dephospho-coenzyme A is alpha or beta, and through the 2' or the 3' position.
Identifier: GO:0018247
Parent terms: is a protein-coenzyme A linkage
